Organism: Macaca mulatta
Source: Gene Ontology annotations
Aspect: biological process
Evidence codes: IEA electronic annotation

Genes annotated directly (1):
- TXNRD2 (thioredoxin reductase 2): involved in, IEA

Further genes annotated to more specific terms (15):
A0A5F8AKU6, ADPRS, APOA4, CCS, CYGB, MB, MT3, NOS3, NQO1, PARK7, PRDX1, PRDX2, SOD1, SOD2, SOD3

GO term: response to oxygen radical
Any process that results in a change in state or activity of a cell or an organism (in terms of movement, secretion, enzyme production, gene expression, etc.) as a result of an oxygen radical stimulus. An oxygen radical is any oxygen species that carries a free electron; examples include hydroxyl radicals and the superoxide anion.
Identifier: GO:0000305
Parent terms: is a response to reactive oxygen species
Child terms with annotated genes: response to superoxide (15); cellular response to oxygen radical (15)
